Factor: SRSF7 (serine and arginine rich splicing factor 7) (part 2 of 4)
Species: Homo sapiens
Database: GTRD 20.06
Method: at least one ChIP-seq meta-cluster of the factor in the promoter, -1000 to +100 bp from the transcription start site

Bound genes, continued:
AC073050.1, COPS7B, LOC124904890, TMEM105, HARS1, SHPK, RPS5, ENSG00000267905, COXFA4L3, AAMP, DECR1, RXRB, B3GAT3, F7, ZNF621, BBX, LIN37, XTBD1, RASL10A, BAK1, PCDH10-DT, ENSG00000279473, BICD1, POP4, GPBP1,
GTF2F2, RPS29, ENSG00000228146, MIR3928, SETD4, ATRX, ATRN, ANKRD52, MIR4309, ENSG00000279653, LINC00612, STAU1, ENSG00000246250, SNAPC2, FBLIM1, PSEN2, RNASET2, ENSG00000273341, P2RX5-TAX1BP3, RNU1-134P, TSEN34, ENSG00000278977, TACC2, LTB4R2, HTT,
S1PR1, AC068580.1, RPSAP31, YES1, ENSG00000251396, MAN2C1, AP000894.4, AL645924.1, AK4, PKP3, RAPGEF4-AS1, LOC112268173, EHD1, EIF2AK4, TEAD4, SCN5A, PAK2, ARHGAP17, AC008763.1, ENOPH1, LOC102723324, 5S_rRNA, GLIS1, MED22, PDGFA,
INO80E, EIF1B, SLC25A29, SHMT2, AK3, NAGS, ENSG00000263620, HILPDA-AS1, PARGP1, PPP2R1B, ADAP1, METTL8, PTGR1, SLC41A1, HORMAD2, DPEP2, SNORA64, KLF11, DAZAP1, ZFTA, C2CD2L, ZNF250, HNRNPL, hsa-mir-423, ENSG00000275944,
SLC7A10, FUT3, BMAL1, H3-3B, RRAGC-DT, LINC00667, TMEM177, AC008738.5, FAM221B, ENSG00000244560, MCM3AP-AS1, PARN, MTUS2, MIF4GD, ZNF559-ZNF177, UBA2, ENSG00000229112, FYCO1, TSSC4, CSNK2A2, MIR6783, ENSG00000260233, CDK3, ZNF581, AGT,
DNAAF4-CCPG1, YWHAH, CYB5R1, AL158835.2, HMG20A, ABHD1, SUMO1, TNFSF14, UTS2B, DNAAF4, ZPBP2, ENSG00000256982, NFIC, U47924.2, NFE2, LINC02609, OR7E47P, ARHGEF39, ENDOV, UIMC1, YWHAZ, SLC39A14, MIR4257, ENSG00000261487, SMG6,
FANCL, MOGAT1, NCK1-DT, SPTSSB, DPAGT1, POLG2, GRIN3A, ZNF787, SMC4, ZNF513, AGBL2, MEIS3, SPPL3, UBL5, ENSG00000215154, ELN, CEBPB-AS1, ENSG00000263020, BNIP2, LINC00665, INTS10, JPT1, PSMB3, RASIP1, DNAJC28,
MRPS2, POLR1B, ATMIN, MICAL3, ZNF76, VCF1, SRRM1, USPL1, ENSG00000249679, AC005277.1, ATG16L2, NOXO1, AC008738.6, CNIH4, NFKBIA, Z98884.1, SNORD56, PPP2R2C, AC026471.3, MKNK2, BCL2L11, TFR2, FABP5, BZW1, PRPF31,
PIK3R3, ENSG00000254860, NR5A1, SUSD3, HLA-DPA1, AC005746.2, MIR4641, CLSTN1, TMEM238, CAV2-DT, TMEM179B, EDN1, GTF3C2-AS2, OPA1, MIR4479, ENSA, GATA5, ANKAR, CS, UICLM, MIR6075, TRPM1, ITGA2, AC009812.1, AC008440.3,
CD36, MAN1A1, ALOX15, RNU6-600P, AC109462.2, LINC01864, AL117348.1, ENSG00000255864, UBE2R2, LOC124903031, ADD3, MIR4466, ADISSP, CAPRIN1, MIRLET7IHG, SMDT1, HIC1, NSUN6, DNASE1, NNMT, LINC01968, AHNAK2, CARS1, C20orf204, SEPTIN7-DT,
AC131235.3, CAPN10-DT, TMEM278, FAM111A-DT, NMRAL1, ZKSCAN1, SH3GL2, ZIC2, STAT5B, MIR210, LOX, AC132872.1, ENSG00000256028, HLCS-AS1, CALML6, MUL1, PPP3CA-DT, SLC16A3, CD22, ITPRIPL2, B4GALT2, AC093821.1, PPP1R10, SNORD49A, AC022613.2,
OIP5, IFI6, ODR4, AGO2, PMF1, FKBP2, ATP6V0C, SYNPR, PNPLA5, C9orf163, AC004257.1, HSCB, MIR1250, ADAM22, FYTTD1, TSC22D1, FZD4-DT, MOB4, TLE1, SEMA3C, TMEM52, ENSG00000186448, ABTB2, LZTS1, ITPA,
RBMS3, NSMCE2, BIRC7, WFDC3, MIR600HG, C10orf88, SAXO4, AC108488.1, SLC4A8, C8orf76, SMPD2, CNOT6L, ENSG00000283580, RAPGEF5, ANKRD39, HNRNPC, SLC25A26, ENSG00000267980, OAZ2, JAM3, UPF2, ACD, HMGN2, ENSG00000219608, CNPY4,
EPS15, MAMDC4, PRUNE1, MAP1B, SLC52A2, ST6GALNAC4, FAM3C, DESI1, PDE4A, MIR6821, PARAIL, ENSG00000254114, ENSG00000231655, CMTM2, AC147067.1, CBX4, MRRF, ZNF48, DLG2, ENSG00000224063, FEZ2, SLC35B4, PHLDA3, CRELD1, LINC02593,
H2BC4, TOP3A, GNA14, MAPK1IP1L, PRSS23, RGS20, APOL1, AGO1, PKIG, CBFA2T3, CINP, YEATS2, STX10, AREG, SCAMP1, ATP6V1B2, LRWD1, TFE3, RGS19, ACOT11, ENY2, AC073896.4, SLC35B3, ZNF594, STX18-AS1,
MGAT2, RPL7A, RIPK2, SYP-AS1, ENSG00000280362, DCUN1D5, RN7SL616P, ENSG00000223508, MTUS1, AC079907.1, ATP1A4, LGR4-AS1, ZC3H15, DBF4, AC245052.1, CEP76, RRAD, ERH, ARHGEF17, SNTA1, STOX2, ARSG, ENSG00000256950, ORC3, TNRC6C-AS1,
SIRPA, BAIAP2L1, RASAL2, SCAF1, MIR4783, UBAC2-AS1, TSPAN5, UEVLD, MIR4730, AC009041.1, ENSG00000250349, TMEM123, EBF4, PREX1, CREBBP, NEURL1, YBEY, BBC3, LAYN, GSK3B-DT, TC2N, HEXB, AC026950.2, VGLL2, FKBP10,
ENSG00000283321, DHRS13, CUL7, RUFY3, AP4B1, SERHL2, ODF2L, AARS2, ENSG00000270598, RSPO1, ENSG00000203497, RBM6, MIR4434, RFX8, RPS6KA3, MTR, ENSG00000250432, SAC3D1, FLJ33534, RNU6-925P, SNAPC1, FBXO11, EEFSEC, EMC2, PTMA,
NCAM1, IL4R, ENSG00000230955, MMP11, FOXN3-AS1, PSMD12, PCID2, ATP4A, SMPD1, MTREX, EIF2AK3-DT, PRRT3-AS1, IRF3, INTS13, PPM1A, ADI1, ZC3HC1, LOC124902629, RNASE1, AP000355.1, PLA2G15, RNU5E-4P, TMEM37, TXN2, BLCAP,
HDHD2, APH1A, ANAPC10, PCGF2, TMEM18, CAMKK1, PIP4K2A, USE1, EPHA4, ELOVL2, RFC4, DCUN1D3, ECEL1, ABHD11, ALKBH3, ID2-AS1, NKD1, MDP1, TRMT6, ARFGEF1, ENSG00000267322, TGOLN2, NAB2, ZNF407, AFAP1L1,
ITGB4, GOLGA4, GOLGA7, MECR, HUNK, ENSG00000258352, AL031848.2, AC017083.1, RNF151, TRADD, ARHGEF33, NRG1, AGBL5, KEAP1, ENSG00000277311, ENSG00000254286, ANO7, NUP85, NOL3, RPP38-DT, RGS12, PDRG1, CTSZ, TNFRSF13C, RPS27A,
PTPN23-DT, RACK1, ENSG00000271071, ENSG00000269755, ENSG00000280414, ENSG00000216307, BCL7C, TIMM17B, CES3, SAXO2, LOC102724511, ISOC2, MIR5189, PPP1R13B, ZBTB34, PIGV, ARFGEF2, MED20, ZFHX2, Z99758.1, MARCHF6-DT, LMNB1-DT, ENSG00000259826, CRTAP, NR3C2,
METTL18, KIAA0586, MSMP, SRP54, PRRC1, CASKIN2, TRIB3, AMD1, STIM1, IGFBP1, CORO1C, ENSG00000224896, ENSG00000181135, LOC124903770, STMN3, ENSG00000259280, TRAP1, LOC101927687, CCNO-DT, MRPS18A, SERPINE2, AC008572.1, KTN1, AL049870.3, DLC1,
AC092675.2, CCDC83, EXOSC4, PPP1R18, MIR148A, NINJ1, DDB1, RAB3IP-DT, MKLN1, FAM227B, DIABLO, BMP4, ZNF277, SREK1, ENSG00000238164, ENSG00000276116, ZBED3, AL365356.3, REN, DNAJC21, H3C7, LRATD1, EFCAB6-DT, NOSIP, DYNC1I1,
GCAT, SPHK2, PNMA2, SLC15A3, PYM1, METTL26, ZNF230, TAF13, SLC66A2, LOC101927040, C19orf33, VPS35L, KBTBD2, BRD2, KEL, LIMK1, RAB5IF, POLR2H, CAAP1, FBXL16, KRT87P, ENSG00000242242, NAPEPLD, RAB11A, TEN1-CDK3,
PATL2, ZNF860, ENSG00000277502, MAN1B1-DT, RNU5A-1, AC068473.5, ENOX2, SPOP, TNFSF12, POLR2F-AS1, ZNF763, ATP6V0A2, ARL2-SNX15, YTHDC1, Z93241.1, ACOT13, RNF181, LINC01270, MRPS24, H4C8, RFK, SLC12A2-DT, RNU6ATAC, EIF4A1, WWC2-AS2,
PIPOX, BBOF1, LOC115308161, SH3BP1, CFAP53, DOK4, STUB1, HOXB4, VPS16, ENSG00000220666, AFF4-DT, DAB2IP, AC104623.1, ENSG00000205361, HEATR5B, ATG10, WAPL, KNSTRN, SUGT1P3, DDX39B, PRP4K, CACNB1, PPP3CC, ZNF425, TMEM134,
ST3GAL6, RHEBL1, TMEM120A, PPATP1, NIPBL, NT5DC4, IL27RA, ENSG00000230204, ZNF454, ETHE1, OR2W1-AS1, CYB5D1, NAV2, LOC441239, AGTRAP, SNHG16, ANKFY1, MAF1, RPH3AL, C2orf92, MIR657, AL008718.2, AAK1, AC026495.1, ENSG00000196295,
EVA1C, ASS1, ARIH1, NELL1, ENSG00000232065, TBC1D4, AGRN, MEIOB, AC015849.2, KIAA0513, TNFRSF25, RNMT, LINC02482, PTCH1, SLC19A1, CHCHD7, CHML, EPHA1, FUT8, RNA5SP84, CFLAR, MAP3K8, LIAS, TMEM237, ZNF589,
LINC01126, ENSG00000215158, AL353771.1, NFATC4, KF456478.1, SLCO4A1, SLC38A4-AS1, KIF4B, NIPAL1, HEXD, CCDC3, RNF24, MTRFR, TMEM8B, SHISA4, ENSG00000272442, GNPNAT1, ENSG00000268723, DSCAML1, CST8, GLUD1, NOTO, FAM86C2P, AC112236.2, AC006076.1,
METTL1, TECR, ENSG00000273155, EMC10, LAMP1, MIR4754, RPL8, AC110285.4, ENSG00000261485, RBM14-RBM4, ENSG00000272524, PDGFB, ENSG00000280202, WDFY3-AS2, GALE, TNFRSF18, HSDL2, ENSG00000236562, ADAMTSL5, EPHB3, GLMN, RAD52, ENSG00000275559, RAC1, VSIG10,
MAPK1, REXO2, MIR483, SLC27A1, SCAF8, GOLGA2P5, WRAP53, RPN2, AP5M1, AC022364.1, CUL1, ETV3, SLC60A2-DT, SH3TC1, SCNN1A, PEBP4, EFEMP2, CHD2, ENSG00000228322, LOC124904039, AGO3, FOSL2, DCLRE1B, TXNDC12, AC022167.1,
UTP18, RGL1, ENSG00000273217, STAG3L5P, ZC3H4, POPDC1-AS1, PDE6B, ENSG00000260669, EIF1AXP2, KIRREL2, CDK11B, ZBTB17, LANCL1, ENSG00000279605, SNX33, CATSPERQ, RUFY1, ZFC3H1, ENSG00000144785, TESK2, LMBR1, AL157871.6, DYNLT2, PMPCA, AFG3L1P,
TBCB, MAP3K4, DLL4, SMAD6, B3GNTL1P2, ACTB, RNF123, SNORA50C, COG1, SOS2, UNC119B, TRMT2A, DCP2, PNRC1, RTN4RL2, TMEM14A, EPDR1, CACTIN-AS1, MND1, ARAP2, KRTCAP2, TZMP1, DPY30, ENSG00000269968, EIF3K,
MED30, ZNF451, CDK2AP2, ZC2HC1A, FOXL2NB, DFFB, PLCH1, SUB1, LHPP, ENSG00000266448, GEMIN7, SFI1, TOX4, LHX1, TSPOAP1-AS1, ABCC5, RPL7, AC027031.2, CACNB3, ADSL, RNF40, ZBTB7C, AC096649.1, AZU1, TUBGCP5,
USP18, FARS2, IL34, ENSG00000266994, ERRFI1, AC090844.2, WDR37, IPPK, LINC02028, UBE2L3, TXNRD2, EMILIN2, ZNF212, TUBGCP3, SCN3B, CDK5RAP1, DCXR, PLCL2, PALB2, RHBDF1, RHOG, MRTFB, MIR4734, THUMPD3-AS1, AP000721.2,
ENSG00000280444, TERT, RHOD, ZC3H14, LCORL, NRDE2, MYCN, MIR548A2, ENSG00000267110, KRTAP10-6, RN7SL105P, GAR1, AL590714.1, EFCAB14, DGKD, ENSG00000255182, TRAPPC14, XRN1, POLR3K, SP2, NADSYN1, FAM185A, THRB, BCAT1, S100A5,
MARCHF7, ENSG00000235910, ENSG00000272525, NSG1, WNT7A, NALF1, KLF6, RIOK1, MIR152, POLR2I, DDX59, BRK1, ENSG00000277809, ENSG00000226944, BZW2, APP-DT, TTPAL, UBE2Q1, AC009403.2, PLPPR1, PRSS27, ENSG00000223478, DNAH3, HJURP, AC006157.1,
CAP1P2, CPA1, LINC03008, SPEF2, GNL1, RPS19BP1, ENSG00000228432, KLHL18, TICRR, RIPOR1, ATXN2, TRAF3IP2, ZNF668, AC127002.2, ENSG00000273066, ACTN4, ANKS1B, GPHN, PI4KB, ENSG00000204685, EPB41L4B, UQCC6, ENSG00000233797, BAG2, USP53,
CCM2, ADCY4, M6PR, MIR6790, CCDC71, ACTN3, DMKN, ENSG00000264443, RALBP1, SMARCD2, TIAL1, COL6A1, MBLAC2, LDB1, GBX2-AS1, AAR2, ZFHX4, MARCHF4, ST8SIA4, ENSG00000259059, RUSC1, TMEM42, PTPN12, UNG, IER2,
UBE2Q2P1, ENSG00000267395, RPL12, SLC3A2, NCOA5, LGALS3BP, AC114271.1, DNASE1L2, ENSG00000239985, FLII, C8orf34, USF2, ENSG00000280426, SRGAP2, PSMA1, ADPRHL1, AAGAB, TSPAN17, NDOR1, MIF4GD-DT, EIF5, ADAMTS7, HTR7P1, NT5E, PAAF1,
PON2, LRIG3, SNTB2, UBAP2, SLC31A1, ADAT2, ATOSA, PRKCB, NDRG1, TYW5, UBE2N, ENSG00000260778, SNTG2, AC024575.1, CUL9, AC006441.3, SMCHD1, RGMB, AP003068.1, MDGA2, PPP1R21, SESN1, MAFA, PHF3, ENSG00000283563,
LRCH4, ENSG00000181222, BKGD, AL606760.2, ABHD18, NORAD, AC119677.1, TRIM56, AHCYL1, NSMAF, NFU1, DDX1, MTND4P28, HDHD5, VAV1, TAF9, PPP2R5C, FTLP12, FGF22, MIR5191, PSMD14-DT, MIR877, HAX1, EGR1, ZNF667,
MIR4655, ERAL1, TPM3, GPATCH4, BHLHE23, SFXN5, GEMIN5, CRYZL2P, ZNF608, AP000640.1, DEXI, ZNF485, AGPAT1, ENSG00000258665, PCED1A, FAM124A, ENSG00000182109, NUDT1, COL21A1, C18orf32, AC019131.1, UGGT2, COX8CP1, APOA2, KCNQ1,
CFD, KSR2, ENSG00000218772, FRA10AC1, VSIG10L, EIF2B5, PITX3, EIF2B3, EEF1AKMT3, SCGN, ENSG00000256500, GNPDA2, TMEM41A, RASD1, PCK2, TSG101, ENSG00000255992, AC007881.3, AP003555.2, RPS6KA4, ENSG00000231160, ADAM8, RAB11FIP5, LINC01775, ATAD2,
AKAP5, ENSG00000237021, BAG3, LDHA, EEF1A2, INAFM1, RPS6KA1, CHKB, LINC01409, ABHD14B, AC020765.2, ATP5MK, SNRPD2, SNHG10, ENSG00000273106, ENSG00000257355, WDFY3, CDH4, SIX2, LINC02722, TARBP2, EZR-AS1, DIP2A, PFN2, PDZD2,
TBCCD1, ARFRP1, DBIL5P, ENSG00000275294, WDR35, ENTPD7, ATN1, CNTLN, DOCK5, P3H4, EML3, MAEA, ENSG00000226363, LOC101927609, CSNK1D, UNC93B1, ALKBH1, CTPS2, ZNF25-DT, CDK5R1, ENSG00000258048, SIPA1, ECEL1P2, AC105206.1, MAP4K4,
AVPI1, AC138512.1, SMARCE1, STAG1, TRIM14, ENSG00000231550, TMEM60, LCK, ZFTRAF1, NRP1, U2SURP, TYR, SPOCD1, MICU1, USP4, FBXW11, RNF130, AL450344.3, C6orf120, WNT5B, NSMCE3, MMS22L, ATP5MF-PTCD1, CHTF18, SRSF10,
MYO15B, ARHGAP5, FBXW2, ENSG00000277357, PITPNB, STAT1, TAB1, SSTR1, LONRF3, ENSG00000281311, RUSF1, ENSG00000229947, OVOL2, ENSG00000279931, ACOX1, GASK1B, LNC-LBCS, ENSG00000255933, MEIG1, AC006111.3, ASPHD2, ASPSCR1, ZDHHC12, ACADM, ENSG00000254027,
LOC105371200, GPRC5A, AL049541.2, NT5M, CHST2, AL121906.1, TLE5, FAT1, LILRA2, AC138028.3, ENSG00000272617, MIS12, AGR2, RNU2-2, GNA13, ENSG00000244036, RNA5SP417, MDFI, RPP25L, THAP7-AS1, PRPF6, ITGAE, RXYLT1, BMP6, CRIPT,
CRABP2, IDH2, ENSG00000253688, KIF20B, PSMD3, DLX4, CMTM8, AKAP13, SLC25A16, SARNP, TMEM184C, ZXDC, ENSG00000271949, TMEM127, RFKP6, C1orf21-DT, ENSG00000151327, CASP2, SREBF2, CCDC77, AP001271.1, PNMT, TTLL13, ALDOA, PLK3,
ERCC4, MBNL1, MYO19, RNASE11, TMC5, PAN2, STXBP2, LOC105374328, GDNF, RHNO1, BBS2, IFT38, PVALEF, RBM33, ENSG00000283179, ENSG00000256073, RPS15, RAB33B-AS1, GPS2, ZNF653, PKP2, POLK, SAMD14, SLA2, SNRPD3,
IL36R, MPND, ENSG00000235297, AMOT, P4HA2, ATP9B, ENSG00000228275, SPACA4, TSPAN10, DDX55, LINC01770, ENSG00000259031, SDF4, KYAT1, ANPEP, PSMG3, MBD3, STPG1, ZDHHC22, SERTAD2, TTC41P, ARHGEF10L, LAMA5, TIMM13, RNA5SP418,
AC012184.1, TAF3, FAM222B, PHF10, LITAF, FZR1, ARB2A, SPTB, MIR3665, ENSG00000279193, GPR75-ASB3, EVI5, PCCA, PDE2A-AS1, SPSB4, ENSG00000259677, PRSS12, SCML1, ENSG00000218048, GFM2, MCF2L2, EXOC3L4, BORCS8, PAK4, ENSG00000263312,
GPBP1L1, RBM12B, ENSG00000225293, SYDE2, DNAAF3, PPP2R3C, SPATS2L, ENSG00000279799, ENC1, RPS13, RABIF, AC093512.1, ENSG00000279859, ENSG00000245322, DARS2, BIRC6, TLCD3A, MIR106B, HOXA3, STXBP4, PER1, TNK2, H4C16, TRAPPC13, ENSG00000256925,
TGIF1, PXN, AC093484.2, RBCK1, AC100778.3, COPS8, TMEM168, AC004825.2, PHETA1, POLR1HASP, RPPH1, PRKD2, FDFT1, NOCT, ZNF276, MIR4740, KCNAB2, MAZ, AC079447.1, AL050403.2, HPS3, SEPTIN7P6, RBM38, ATP6V1D, KIAA1143,
EIF4G1, ENSG00000266824, ENSG00000272741, COMMD9, ZNF524, CGN, DDAH1, FAM13A, CNOT8, RNF121, ABCA3, CSPP1, HNRNPA3, ABTB3, B4GALT7, TBXA2R, GALNT4, ITPR1-DT, CDK5, CALCOCO2, RBFOX1, ENSG00000267598, OPA3, SCNN1D, ABHD4,
PROC, MELTF, PLAUR, CEP55, MIR6802, LIMD2, GPN2, PACS2, ENSG00000278951, PNRC1-DT, ALG10, MFSD2B, ENSG00000268889, MT1A, RDH10, SGSM3, CLIP1, TCP11L2, PRSS35, MCM3AP, LOC124901405, BIRC3, ZNF609, MCRIP1, PPP1R3E,
OSTC, AC131391.1, NUP188, APOBEC3C, MIR615, ASB7, NOC2L, POLR3B, ENSG00000278922, ATF2, MNT, SWSAP1, ENSG00000279584, TREML1, EPOR, ENSG00000267778, TIGD1, ZNF185, ZSCAN9, HAT1, OAT, UBAP1L, ENSG00000184012, PPAN-P2RY11, ZNF780A,
ENSG00000267852, CUL5, DCTN4, PRORSD1P, AL137798.1, PCNX4-DT, PLCXD1, IWS1, ALKAL1, WASHC3, ENSG00000220804, RBM39, CEBPB, FIRRM, ENSG00000273015, ENSG00000224888, FIGN, INTS8, CYB5B, BANP, HS3ST5, DOT1L, WHR1, ZNF423, AC090409.2,
ENSG00000166272, PHLDB1, HMG20B, AKT2, NANOS1, KIAA0319, SBNO1, SLC7A8, AC079766.1, LMCD1, STK32C, TMPRSS6, CTNND1, PTRHD1, LDLRAD4-AS3, VPS37C, LOC107985532, PHF20L1, CDC14A, ATP6V1E2, CCDC136, VSTM2A, MTHFD2, ARHGAP27, ABTB1,
HPCAL4, PGS1, AL355075.4, SPC25, NOL6, SSH3, ENSG00000226465, ENSG00000235151, CLCC1, PPP1R7, GKAP1, OTUD4, PLOD1, SLCO2B1, STAT6, CPEB2, AC016586.1, ENSG00000279369, FBXO7, TOMM5, AD000671.3, TM4SF5, ENSG00000265415, ISCA2, TNFRSF12A,
MST1R, CLN5, DRC9, GOT1-DT, NDUFS6, AL359710.1, CSTF3, AK6, SRP19, ENSG00000235994, LGALS4, LOC124904963, USP13, AC137630.3, JTB-DT, LINC01159, POMT2, SLC22A31, NCKAP5L, ANKRD37, CNOT1, PGRMC1, AC027601.3, ACSBG1, EPN3,
ENSG00000262481, LIMS2, GLRX2, HNRNPK, ANTXR2, ENSG00000225407, C2CD5, KDSR, PNN, ZNF287, LOC124904522, EXOSC7, AC134349.1, PAM16, QTMAN-AS1, HLCS, GPR83, AC010729.2, H1-0, EI24, MAGI2, CRLS1, CRYZL1, FNDC11, DHRS1,
OSGIN2, H2AC13, ZNF692-DT, TRAF4, YWHAG, PERM1, PRELID3B, Y_RNA, CACNA1H, AP001476.2, WDR35-DT, BCAN, RPL31, RN7SKP175, OAZ1, GSC, NYAP1, TMEM123-DT, INAVA, AC009021.2, ENSG00000258504, SEL1L3, ACP6, WDR46, ATF6B,
ARHGAP15, ENSG00000254935, BAG6, DLGAP4, AC048341.2, BRICD5, PTPRCAP, THAP10, RAD23A, CTTN, PLEKHO1, FZD3, ENSG00000258982, LAMP3, ZNF189, TBATA, NCAM1-AS2, ENSG00000232736, EIF2AK1, ZNRD2, ACTR3, KCTD3, MVB12A, NAA15, TMEM109-DT,
HSD3B7, MAP1S, AC064836.3, CHST13, TSPO, RNA5SP122, RAP1GAP, TSEN54, ENSG00000269352, PRDM15, PCSK4, LMTK1, ENSG00000232480, PARP4, HROB, ZPR1, TNFRSF1A, YTHDF1, ABCA2, HOXD10, DXO, SNRNP25, ENSG00000253172, SPNS1, ZNF614,
GTF2I, FECH, BTG2-DT, ANAPC1, TNNC1, HEXIM2, MIA3, RPS6KL1, RC3H2, ZNF518A, PDX1, LOC105371062, FOXP1, GRM1, STC2, GLOD4, TRMT11, ZNF24, IL1RAP, SLC1A7, TNKS2, MIMS1, CDH2, GATA6, SRRT,
HOTAIR, SLC12A9, XNDC1N, ENSG00000267121, CFAP119, NCK1, GARNL3, ENGASE, PDK1, AATBC, SRP68, PNPLA8, LOC105370791, ENSG00000251298, CDK13, SLC7A11-AS1, TACR1, ENSG00000250644, DCAF15, G2E3, PLAA, ELMO2, LRRFIP1, PROX1, RPS9,
DHRS11, GPC1-AS1, GNAZ, TCP11L1, ZMYND12, NFYC, SRSF3, CEBPA, TEP1, FLJ38576, NFAT5, MEF2A, AC009560.1, BLTP2, NELFA, LILRB3, AC092807.3, MAG, SAMD8, ENSG00000228709, SIL1, NR2F2, POP1, AL139420.2, AC098828.2,
PSD3, ZNF551, AP000777.2, RPL26L1, ENSG00000233672, CNOT7, TMEM64, REL-DT, CLIC1, RALGAPA2, SLC9B1, EIF2D, SEMA6A-AS2, C11orf24, CORO1A, FUT4, RANBP1, AL138762.1, ATP6V0D1, CDH24, ARL4D, PXYLP1, PARL, GLCCI1, STIM2-AS1,
TRPC3, snoZ196, IMPG1, POLD1, C21orf91, ENSG00000226864, CDK19, RGMA, MAMSTR, FNBP1L, NUTM2B-AS1, BRPF1, FBXL19-AS1, ZNF280B, MED13, DGAT1, ZBTB20, PDGFC, EXD2, CYP21A2, APOE, STK17B, ZNF593, SEC14L5, POLI,
SAFB2, RN7SL449P, MIR4281, FYRD1, CLTA, RBM24, AC099684.3, LAMB1, EED, FNTA, PKD1, SPTBN4, TRIT1, SLC52A3, INKA2, JAKMIP1-DT, UBE2L6, CMTM3, INSIG2, PLRG1, GLIS3, PAFAH1B1, SNORD52, JPH4, PANK1-AS1,
SERP1, RAB11FIP2, MIR200A, RNU6-295P, ZNF652, AC005225.2, GEMIN6, CNRIP1, ZNF688, EPHA2, ENSG00000272172, TUBA1C, GPR142, AL138895.1, LINC00237, ASAH2B, GLT8D1, AAAS, AVL9, AC026691.1, ENSG00000277466, AC004771.2, SNURF, ENSG00000253981, NELFE,
PILRA, DRG1, ENSG00000234521, NAA10, ENSG00000261717, IRS1, CDC37L1-DT, MRPS10, GPNMB, PLXND1, ZNF8-DT, ADGRF3, AC064834.1, XKR6, MFAP3, ENSG00000254692, SMIM1, TAF5L, AC133919.2, CBX3, SLC39A13, PTPRE, SNORD34, RPL13AP26, UBXN7,
TMEM116, HK3, KANSL1, RAN, PDF, GSTT4, DHX32, ARPC1B, ENSG00000268750, SERPINF2, DSP, SCN7A, RIPK4, COQ5, FZD8, RSRP1, CENATAC, CLIC3, LINC00581, RILP, AGPS, ECHDC2, PTCD3, USP38-DT, GNPDA1,
MRPS23, PISD, C1orf122, JADE2, HS1BP3, NGFR, PRRC2A, APIP, AL136985.2, GTPBP2, EARS2, HAL, RIC8A, TEF, PDCD6, C9orf50, CXCL12, ENSG00000230555, PROCR, SLC5A4-AS1, AC016876.3, BTNL12P, MRPL54, ENSG00000282996, ENSG00000229167,
KAT14, APP, EPN2, HRAS, TEDC2, TIMM8B, ABHD6, AL358472.4, SPRY2, MED23, AC005696.1, ENSG00000282870, AL121829.2, ENSG00000275468, YARS1, TCF12, VWDE, C20orf203, TNPO2, LSM4, ALDH3B2, JADE1, LINC01502, TAX1BP1, ENSG00000279901,
RFNG, DLK1, RNU6-1309P, TAF6, EHD2, CERS4, AL080251.1, PVT1, EEF1DP7, HERC6, ENSG00000264300, WNK1, CMPK1, C5orf15, IFITM2, AC120114.2, TRPM4, PHF13, INTS3, HOOK3, ENSG00000235043, UNC45A, PSD, ATF5, FNIP1,
HK1, PNPT1, GSAP, UBXN2A, SCRN3, RANBP9, HSPA12A, RBM28, ENSG00000257878, MAPK11, UBE2I, ADARB2, PHF21B, AMDHD2, TGFB3, COA4, PRKACA, LRIF1, LOC105369595, SCG5, ABHD17C, KMT5A, ZFYVE19, TGFB1, ANKRD19P,
MDN1, SNHG26, ENSG00000214347, ENSG00000264668, STK35, MYRF-AS1, HDHD5-AS1, DPH6-DT, ENSG00000280239, TRAPPC5, AC087752.3, ENG, RHOBTB3, MIR548V, LPCAT1, KCTD7, COMMD8, AC105137.2, EAF2, CRTC1, KSR1, POLR2B, AC254633.1, GIGYF1, PPIF,
IL17RB, ENSG00000275480, MTX3, ENSG00000275198, DOHH, ENSG00000280407, DBNDD1, SECISBP2L, ZFHX3, ADCY3, KRT8, LOC107986277, CRNKL1, POP5, DNAJA4, FAM50B, AC061975.7, APLF, CCT6A, NUCB1, PCMTD1, XRCC6, NAA50P2, HMGN1, CTXN1,
ENSG00000258790, ZNF566, SLC60A1, LAIR1, CDR2, RFESD, TMEM223, AXIN1, RAD23B, ENSG00000267426, ARMH4, PRDM12, SYNCRIPP1, XPNPEP3, ACTR10, ENSG00000259003, ENSG00000272647, LMO7, CFAP96, SEPTIN9, AL136131.2, MAGED2, F10, SLC10A7, LZTS3,
ICAM1, PRRT3, BLOC1S3, MIR4421, SMYD5, CD55, ETFDH, FASTKD3, KLF3, B3GAT2, FBXW4, GAGE10, WNT4, NAGK, MIR425, ZNF106, DGCR8, HSPA8, MORF4L1, ZNF566-AS1, ENSG00000267317, TPM4, LOC100131496, CCT4, PHF7,
CCDC102B, LINC00466, ZFP36L1, SEC22A, MAN2A2, DSP-AS1, ENSG00000277269, RAB40C, PAK1IP1, ZNF619, SUCLG2, AC022154.1, MAB21L4, ENSG00000224579, CHPT1, DPP4, SLC38A3, ENSG00000267140, ZNF256, ENSG00000269054, DPP7, AC126773.6, ENSG00000225138, LOC124903667, FRAS1,
SUPT3H, TPM1, ATP13A1, Z99774.1, PET117, ATG2B, CDC50A, B3GALNT2, RPL21P54, ELF2, FBXO17, GATD1, LIN52, MTERF1, AC007950.2, SPINK2, BRF1, MTERF3, ZFP36, SNX24, MAU2, MSL3, CCSAP, RTTN, CALHM6,
NME4, MIR1827, GCFC2, UNC79, CIMIP5, LBH, LYSMD4, CCNE2, NRP2, CAPN1-AS1, LINC01336, ENSG00000238058, TMX4, TMEM132A, ADPRS, ENSG00000259577, ENSG00000274547, CBFB, RAB3IL1, MIR4727, GRHL1, BEAN1, DBF4B, RAB5A, ENSG00000260443,
PDE8A, ENSG00000259725, MIR6090, NOL4, ENSG00000175170, DNAJB1, NDE1, FOXD3, AC079313.2, FAM234A, AL390866.1, PYROXD1, SGO2, SACK1F, CYB561, CYP1B1, LINC02908, MIR377, CCDC88A, NAA40, NOL9, ZNF442, LINC01471, ENSG00000279093, HMGXB4,
TRMO, NKD2, DAP3, PTP4A3, ENSG00000283176, ENSG00000231764, CRB2, ENSG00000269469, CCAR1, BTN3A3, ENSG00000269242, CRTC2, AC008406.3, TOX, TIMM23, AC092295.1, ENSG00000250362, NOTCH3, ARRB2, RNF32-DT, INF2, MAGOH-DT, UQCC3, MYADM, SLC41A3,
EXOSC6, PIK3AP1, SEMA6A-AS1, ZFYVE28, ENSG00000273047, ZNF223, ATR, NHSL1, EIF4E2, ENSG00000271938, IQCK, AF186192.3, DUSP6, ADAMTS3, HMCN2, USP15, LINC01972, LCMT1-AS1, CCDC110, PLPBP, OSBPL1A, RBKS, TET3, RN7SL521P, TTC23,
AL035420.3, NMRK1, ENSG00000259171, SLC44A1, DSTN, TCOF1, ENSG00000268149, ENSG00000262660, EFCAB13, PCNA, CRYBB2P1, TCAF1, VSNL1, CHKA, SPIRE2, PELP1-DT, C1QL2, SEC61A2, PRKCQ, ACSF2, EIF3G, ENSG00000226767, SOX18, ENSG00000225975, SNORD38A,
NFKBIB, ZNF207, DEF8, C1QTNF6, COPE, NAXD, VPS4B, ENSG00000267436, H2BC16P, SLC25A39, ENSG00000261691, GUCD1, ATG3, GNAS-AS1, PTPN11, RPS15AP1, ENSG00000230695, MST1, ENSG00000233806, TMEM147-AS1, ATP5PF, NFATC2, ENSG00000276089, THNSL2, DYNC2I1,
A1BG-AS1, SEMA4C, ENSG00000247381, PAG1, TIGAR, CAPS, AP000692.2, LINC00165, BLTP1, WDR82, ADCY7, PAQR5-DT, ENSG00000186854, RFXAP, SLC25A1, HSF1, ALOX12, AC089999.1, PROCA1, SLC25A11, MEGF9, SLC35F2, ZGRF1, LIMK2, AC010997.2,
RNASE4, KPNB1-DT, BAHD1, NIBAN3, WDR53, LRRC8D, SRSF11, EMC1, FLVCR2, ENSG00000227589, SAMTOR, EPCAM, PTGFRN, MPI, TSPY26P, DGKH, HLTF-AS1, STKLD1, ATAD1, FBXO30, AS3MT, TUBGCP2, CTDSP2, PNLIPRP2, PINK1,
MIR4530, CNOT3, ZNF740, CTSD, UBE2K, SERPINB9, FES, RPL23A, LRRC41, KCNF1, LOC101929308, ENSG00000226977, TNFRSF19, PRELID1, WNT2B, MRGPRF, RAB1B, SLC39A8, SEC11A, SNORD54, DNPEP, NRBP2, TLN1, DDR1, CNGA4,
TRIM9, DMPK, FREM1, RPL19, DUS1L, BGN, COX10, HDGFL2, CYP2F1, NDUFA11, MIR4665, ENSG00000239445, ECD, PAWR, ARHGEF2-AS2, NEDD1, RASGEF1B, GTPBP3, SEC14L2, SLC35A4, ENSG00000255432, SYNGR3, CAMKK2, F2R, SBF2-AS1,
CPNE3, SH3RF1, AC005920.3, SNRNP35, ENSG00000267786, CSK, ZNF341-AS1, DCAF16, RALA, ENSG00000182057, CHGB, ZNF558, RGP1, STXBP5L, NMB, ZNF205, IGDCC4, SEC14L4, LYPLA2, ENSG00000279930, PIK3R1, RFC2, AKAP10, RNF31, AC083900.1,
ENSG00000272679, PRAP1, RNF14, TTC23L-AS1, CYRIB, SYCE1L, ENSG00000274874, ENSG00000233483, SLC9A6, ENSG00000225122, ENSG00000279491, WDR77, HIP1, AC005013.1, POM121L12, SVIL-AS1, SURF1, NOVA1-DT, LOC105372435, DERL2, ENSG00000276048, SIN3A, AL139424.1, NDUFAF2P1, GCNT7,
OVGP1, ENSG00000261779, PAXIP1, IVD, USP42, C6orf62, ARFGEF3, TPPP3, LSG1, MAP2K2, ATP6V0D1-DT, ENSG00000253173, TMEM217, COL9A2, ENSG00000278993, EFHD1, GNAQ, MFNG, ZFP90, COG2, CFAP99, BMS1P4-AGAP5, CHAD, GNL2, IL6R-AS1,
RN7SL657P, DPEP3, SPOUT1, ANKEF1, TYMS, FAHD2B, RPS4XP16, CCDC57, HDAC5, ENSG00000217801, TCEA3, NUDT16L1, HUS1B, ENSG00000255507, AP001363.2, CROCCP3, ENSG00000230400, RGPD4, TNFRSF10A, PIK3R5, ENSG00000279756, ABCC12, ZFAND1, AC018521.2, PEX11A,
TUBGCP6, NMNAT3, AC009720.1, DLGAP5, RBM15-AS1, AF131216.4, PLEKHM3, SNORA21, GNB2, ENSG00000259867, FBXL12, RGS14, CALD1, TIPE1, PLAGL1, SSBP2, APOLD1, SPACA5, MIR429, NSA2, ENSG00000227036, FGGY, AP4M1, REM1, ENSG00000237716,
OSR2, DENND1B, BMPER, ENSG00000111850, WDR81, IRAK4, ARHGEF3, COL25A1, ENSG00000268364, DGAT2-DT, ENSG00000280571, CDC42SE2, ARHGEF1, SLC39A3, MACROD1, ENSG00000244627, ACYP2, PTDSS2, CSRP2, AC012485.1, TGFA, LUC7L3, RBM18, FAM120C, GARS1,
WASHC2FP, APBA3, MAD2L1BP, AP002478.2, BAZ2B, ZSCAN22, ATOX1, RNASEH2C, LOC101926907, CHEK2, ISG20L2, DHCR7, B4GALT1, SNRPN, ZNF564, TP53INP2, ENSG00000228323, AL136982.7, ENSG00000279956, COL2A1, CSRNP2, CCNO, TCF25, NPC1L1, TAFA2,
SMAD4, ZNF675, DAP, S100A2, ENO4, MEAF6, PPM1F, PTGES3L-AARSD1, ENSG00000133961, DNAJC4, REPIN1, ENSG00000253552, SCYL3, FOXK2, ENSG00000227014, NCAPD2P1, ENSG00000232334, KIFC3, AL359711.2, NLN, ZNF503-AS2, APOA1, WBP1, SPMIP6, EEIG1,
VPS52, OXA1L, ENSG00000260865, F11R, PIP5K1B, OAF, MTARC1, MYO5C, ZNF578, UBFD1, ENSG00000267261, GID4, GRIN1, ENSG00000227492, SOCS5, ENSG00000224647, FRY, CSKMT, ENSG00000267036, AL138966.2, RNA5-8SP2, GLI2, MIR1226, RILPL1, ENSG00000227514,
C8orf82, AL049780.2, ENSG00000225506, THEMIS2, ALKBH7, AL022328.1, GTF3C3, SNORD95, EXT1, EPS15-AS1, HOXD11, ENSG00000229931, RIPK1, DIAPH1, POM121C, ENSG00000226036, ENSG00000223986, LRIG3-DT, WDR55, FASTK, MEMO1, MCC, NRN1L, LZTS2, CX3CL1,
NKAIN2, CIITA, ARAP2-AS1, C9orf40, THSD4, NUDT17, PKD1P6, S100A10, AC008686.1, RAD51D, ARL2BPP10, DUX4L18, ENSG00000221857, MFSD12, AL008733.1, SHARPIN, AC007493.2, EDC4, EXD3, ENSG00000279693, ZBED5, SETDB2, CCND3, BCAP31, RAB8B,
CPSF7, ECI2-DT, GINS2, TRIM4, NIP7, FLCN, BX322557.1, RET, AC243547.2, TRMT1L, TMEM33, AKAP11, DYNLRB1, AL354811.1, SFXN2, ENSG00000283529, SAAL1, ENSG00000258197, DCBLD2, KRT18P61, SCNN1G, ENSG00000258311, RNF38, NRARP, ZNF19,
RMDN2, C8orf58, PARP1, SCAND3, ENSG00000263212, TXNL4B, MIR130AHG, ING2, MRPL46, PCMTD2, AC013731.1, LNPK, TMEM39A, TPM2, AC009097.4, MERTK, MOSPD3, P2RX2, NR3C1, FADS2, AL139246.5, PIM1, STEAP2, ENSG00000255583, GDF7,
LOC101929408, RRS1-DT, ITIH1, CAPZA1, ZMYND8, KCTD18, PPP4R3A, HAUS3, PMS1, CDADC1, ENSG00000230337, AL359258.2, RWDD3-DT, TTC22, UBC, ENSG00000280376, HSBP1L1, MTHFD1, KIF2B, FAM13C, SPRY1, ENSG00000272162, SLC38A10, ENSG00000278083, ABAT,
GPD2, ANKHD1, ENSG00000280248, SNX12, MRNIP, RWDD3, MSTO1, EPS8L2, TTLL1, PRPF40B, RNF39, DENND1C, FBXL20, LOC101928881, ENSG00000115239, AF111167.1, NUDC, REPIN1-AS1, PRR22, ENSG00000255145, SPAG6, MROH1, MKLN1-AS, HOXA5, NBPF25P,
HEXIM2-AS2, AC083862.2, MIER2, MEPCE, OTUD6B, ZNF354C, CRBN, SFPQ, H2AC14, TMEM242, ENSG00000270982, ENSG00000224758, FAM20C, AP000757.2, CFL1P1, ENSG00000240960, MTFR1L, HNRNPD, ENSG00000269547, TPX2, CTF1, TSHZ2, LOC124900380, UACA, TNPO1,
EPS8L1, HNF1A, ENSG00000241990, RNF126, PPP4R3B-DT, MFSD8, NGRN, METTL5, CRIP2, KLHDC2, TBC1D16, GSDMA, STEAP2-AS1, LRRC23, HBM, IGFBP2, CNPPD1, STPG4, DDX5, CABCOCO1, CLDN5, PCP2, AP004609.3, PRODHLP, TTC23L,
SKI, FAM204A, ATG12, RABL6, PMS2P4, MIR4757, ENSG00000227113, SMAP1, CAGE1, OSMR, MSRB3, PDHB, APTX, KIF1C, ENSG00000279227, MROH8, RHBDD1, KY, CRYBA2, RPL27P12, TRPC6, HLA-C, GSTA4, RBL2, AC023824.1,
LRFN2, ZSCAN5A, PTPN13, ENSG00000277524, HLF, ASTN2, HNF1B, ENSG00000279716, SLC22A23, SDHC, PHACTR3, TBC1D24, CEP85, LRP3, TIMM23B, CCDC51, ENSG00000267446, XRCC1, ENSG00000259788, ATP11A, AC119427.1, AC008764.6, TMEM115, CZIB-DT, PGM2,
KLHL36, HIRIP3, TRAPPC10, NRL, CFAP298-TCP10L, LMO4, ABCB4, DLX2-DT, DBT, TP53I11, C19orf44, GIPC1, PIANP, ANKRD11-AS2, NKILA, CHD3, DRAM1, CCDC6, ECI1, MZT2B, RAI1, GNB3, TMPPE, WIPI1, DNAJC7,
PPFIBP2, TLK2, COBLL1, BSG, ZHX1, C1orf167, LINC00886, LRP11-AS1, LINC01451, KRT23, VASP, ZBED3-AS1, ENSG00000265690, CCDC9B, RIMS2, MICU3, ENTREP1, SYNGR4, ENSG00000254680, CEMIP, LTBP1, NLGN2, ENSG00000224467, SYT9, MNMIP1
